# UTP biosynthetic process

Organism: Schizosaccharomyces pombe
Source: Gene Ontology annotations
Aspect: biological process
Evidence codes: IEA electronic annotation

The chemical reactions and pathways resulting in the formation of UTP, uridine (5'-)triphosphate.

Genes annotated directly (1):
- ndk1 (nucleoside diphosphate kinase Ndk1): involved in, IEA

Identifier: GO:0006228
Synonyms: UTP anabolism; UTP biosynthesis; UTP formation; UTP synthesis
Parent terms: is a nucleoside triphosphate biosynthetic process; is a pyrimidine ribonucleoside triphosphate biosynthetic process; is a pyrimidine ribonucleotide biosynthetic process; is a UTP metabolic process
